# neuromedin U receptor activity

Organism: Macaca mulatta
Source: Gene Ontology annotations
Aspect: molecular function
Evidence codes: IEA electronic annotation

Combining with neuromedin U to initiate a change in cell activity.

Genes annotated directly (2):
- NMUR1 (neuromedin U receptor 1): enables, IEA
- NMUR2 (neuromedin U receptor 2): enables, IEA

Identifier: GO:0001607
Synonyms: NMUR activity
Parent terms: is a neuropeptide receptor activity
